RP11-169K16.9
Homo sapiens, miEAA, NPInter mature

microRNAs (22):
- hsa-miR-18a-3p
- hsa-miR-212-5p
- hsa-miR-28-3p
- hsa-miR-4735-5p
- hsa-miR-145-3p
- hsa-miR-18b-5p
- hsa-miR-106a-3p
- hsa-miR-29b-2-5p
- hsa-miR-129-5p
- hsa-miR-3139
- hsa-miR-412-3p
- hsa-miR-1197
- hsa-miR-892c-3p
- hsa-miR-7-2-3p
- hsa-miR-493-5p
- hsa-miR-532-3p
- hsa-miR-1306-3p
- hsa-miR-4676-3p
- hsa-miR-423-5p
- hsa-miR-708-3p
- hsa-miR-29a-5p
- hsa-miR-760
